Hemoglobinuria
Homo sapiens, Harmonizome dataset DISEASES Text-mining Gene-Disease Association Evidence Scores 2025

Set type: disease
Association: gene-disease associations from automated text-mining of biomedical literature
Measurement: association by text-mining

Genes (383):
PIGA, CD59, CD55, HP, C5, C3, C5AR1, CD46, CFP, SERPING1, C1S, ADAMTS13, CFH, PIGT, C4A, MASP2, C1R, MBL2, F2, PIGM, F3, CR1, C3AR1, G6PD, MASP1,
C4B, CFHR1, CFB, FCGR3B, CD34, C5AR2, GYPA, CFI, FCGR3A, BST1, HPX, JAK2, EPO, MB, CSF3, H6PD, VWF, ASXL1, ALB, PIGB, FCGRT, SERPINC1, MPL, PIGH, CFHR3,
PIGV, THBD, CFHR5, CD24, SELP, DGKE, THPO, CD52, PIGO, IL6, CRP, PIGC, PIGL, CD4, TNF, GPT, IFNG, CFD, VSIG4, CEACAM8, PIGK, CD8A, CD48, TET2, FUT4,
FCGR1A, C2, VTN, PIGY, PTPRC, DNMT3A, CD58, BCORL1, U2AF1, COLEC11, PF4, IL1B, C8B, SAA2, CD19, FCN2, SAA1, FCN3, PGAP1, CD33, PIGN, HLA-A, GATA2, ZRSR2, CFHR4,
PLG, IL10, F10, CD38, TFRC, TNFSF13B, PSMA7, FCN1, CALR, PIGG, PRSS2, CLU, RUNX1, APOH, SRSF2, PGAP2, PLAT, GPAA1, RHD, PIGW, PIGQ, MPO, CKMT2, CKMT1B, CKB,
CKM, SBDS, PLAUR, TINF2, PIGP, CSF2, PRTN3, MTHFR, KNG1, ACHE, RAPGEF1, IL2, HAMP, PIK3C2A, IL1A, PKM, DKC1, ITGA2B, HMOX1, VCAM1, CD2, ITGB2, GPT2, B3GAT1, ERV3-1,
ERVFRD-1, KLKB1, SETBP1, NCAM1, FYB1, CFHR2, TFPI, NOP10, EPB41, CPB2, CXCL8, PLAU, C9, HLA-DRB1, CSF3R, NHP2, STX2, ERVW-1, CD163, PF4V1, FCGR2A, F8, IL17A, GPLD1, TLR4,
ICAM1, ITGAM, TGFB1, IL4, CCL2, C19orf67, FCGR2B, ACE, PRF1, CD40LG, GP1BA, AP2M1, DPM2, SELE, ANPEP, WT1, STAG2, ANAPC5, KIT, SERPINE1, SAMD9, PGAP3, CD5, HAVCR1, F11,
ABL1, SYK, IL18, SELPLG, CD27, LCN2, CP, C1QBP, C6, GATA1, ST8SIA2, IFNA1, CTLA4, MUSK, MMACHC, HLA-B, ELANE, HBE1, B2M, F7, KITLG, ZNF619, CD28, PIEZO1, APOL1,
HBA2, IL3, HBB, ECI2, PKLR, ICAM4, CR2, ADA, MPDU1, TP53, MME, ADGRE5, ADGRE2, ITGAL, DPM1, CXCR4, CD40, ULBP1, CD80, ITGB3, PHF6, THY1, FANCG, FLT3, HMOX2,
MYD88, LRP2, ADI1, CD14, FASLG, TERT, ETV6, F2R, RPS19, SEC23B, PIGU, ANK1, AMBP, EPB42, PIGZ, HBA1, KLF1, FANCA, TSR2, ANXA5, CD1D, STAT3, NRAS, CD7, REN,
PROCR, XTBD1, DPM3, KEL, NLRP3, CXCL12, CD109, IDH2, CTC1, INS, STUB1, ART4, PXDN, AGBL4, RBMS2, ACE2, FOXP3, ARG2, SPTB, PXDNL, NPM1, JAK1, CSMD1, BTK, IDH1,
SLURP2, C1QA, AGBL3, ARG1, ARMS2, TNFRSF13B, TLR2, CD22, ULBP2, HMGA2, A2M, CCL5, ITGA2, STAT5B, FOLR1, RHCE, CD86, SPACA4, CDAN1, CD47, IFNB1, STX1A, IL3RA, PPM1D, ALAS1,
CCL3, IL15, IL5, MECOM, WRAP53, SELL, ANGPT2, PLA2G2A, SH2B3, CD177, RTEL1, FANCB, SLC4A1, EZH2, AGBL2, PTX3, GPIHBP1, DDX41, IFNA2, SERPINF2, CEBPA, CXCL10, MTOR, SAMD9L, CD36,
NFKB1, UBA1, GET1, NPPB, MAPRE2, GZMB, FN1, LRBA, ANXA7, SERPINF1, AKT1, COLEC10, CD274, PIK3CD, SPTA1, CTSL, SCARB2, LY6G6D, MYOM2, ITGAX, DNAJC21, JAK3, CUBN, PRNP, IZUMO1R,
FOLR3, PECAM1, CTSG, GDPD2, PIK3CA, IL13, XK, ALG6
